PMC6825138-41598 2019 52063 MOESM1 ESM.xlsx-10 STRING BP Down-Gene Names 1
Homo sapiens, Enrichr library Rummagene signatures

Study: PMC6825138
Set type: gene sets mined from supplementary tables of open-access papers
Resource: https://rummagene.com/

Labelled down (12):
CHP1, CIB1, LRRC8C, MFGE8, NAPG, NSDHL, RAB25, S100B, SAR1A, SDC2, STC1, TIE1
